Organism: Homo sapiens
Source: Human Phenotype Ontology gene annotations

Genes with this phenotype in their diseases (1):
- HMGCL (3-hydroxy-3-methylglutaryl-CoA lyase): 3-hydroxy-3-methylglutaric aciduria (OMIM:246450, 13/13)

Phenotype: Reduced HMG-CoA lyase activity in cultured fibroblasts
Activity of 3-hydroxy-3-methylglutaryl coenzyme A lyase (HMG CoA lyase) below the lower limit of normal in cultured fibroblasts.
Identifier: HP:6000216
Parent terms: is a Abnormal enzyme activity in cultured fibroblasts
